Organism: Danio rerio
Source: Gene Ontology annotations
Aspect: molecular function
Evidence codes: IBA biological aspect of ancestor; IDA direct assay

Genes annotated directly (4):
- gsdmea (gasdermin Ea): enables, IBA
- panx1b (pannexin 1b): enables, IDA PMID:22922822; IBA
- prf1.5 (perforin 1.5): enables, IBA
- prf1.7 (perforin 1.7): enables, IBA

Further genes annotated to more specific terms (19):
- gja10b (gap junction protein alpha 10 b)
- gja12.2 (gap junction protein alpha 12.2)
- gja13.2 (gap junction protein alpha 13.2)
- gja1a (gap junction protein alpha 1a)
- gja1b (gap junction protein alpha 1b)
- gja3 (gap junction protein, alpha 3)
- gja5a (gap junction protein, alpha 5a)
- gja8a (gap junction protein alpha 8 paralog a)
- gjb1b (gap junction protein beta 1b)
- gjb9a (gap junction protein beta 9a)
- gjc4a.2 (gap junction protein gamma 4a.2)
- gjc4b (gap junction protein gamma 4b)
- gjd1b (gap junction protein delta 1b)
- gjd2b (gap junction protein delta 2b)
- gjd4 (gap junction protein delta 4)
- gjd6 (gap junction protein delta 6)
- gje1a (gap junction protein epsilon 1a)
- gjz1 (gap junction protein zeta 1)
- si:dkey-91f15.8 (si:dkey-91f15.8)

GO term: wide pore channel activity
Enables the energy-independent facilitated diffusion of propanediol through a large pore, un-gated channel. Examples include gap junctions, which transport substances from one cell to another; and porins which transport substances in and out of bacteria, mitochondria and chloroplasts.
Identifier: GO:0022829
Synonyms: non-gated, wide pore channel activity
Parent terms: is a channel activity
Child terms with annotated genes: gap junction channel activity (19); gap junction hemi-channel activity (5)
